Transcription factor: Nr5a1 (nuclear receptor subfamily 5, group A, member 1)
Organism: Mus musculus
Source: TFLink, small-scale evidence

Targets (24):
- Inha (inhibin alpha): inferred by curator [TRRUST]; PMID 23326390, 12732619, 29087512
- Mc2r (melanocortin 2 receptor): inferred by curator [TRRUST]; PMID 17082260, 29087512, 10770490
- Pbx1 (pre B cell leukemia homeobox 1): inferred by curator [TRRUST]; PMID 17082260, 29087512
- Cnr1 (cannabinoid receptor 1): inferred by curator [TRRUST]; PMID 29087512, 18511494
- Star (steroidogenic acute regulatory protein): inferred by curator [TRRUST]; PMID 15026184, 11410589, 29087512, 19015234
- Fgf9 (fibroblast growth factor 9): chromatin immunoprecipitation assay, inferred by curator [GTRD, TRRUST]; PMID 29087512, 27924024, 19757380
- Nr5a1 (nuclear receptor subfamily 5, group A, member 1): inferred by curator [TRRUST]; PMID 16705164, 29087512
- Pcdha4 (protocadherin alpha 4): inferred by curator [TRRUST]; PMID 29087512, 18511494
- Cyp11b2 (cytochrome P450, family 11, subfamily b, polypeptide 2): inferred by curator [TRRUST]; PMID 21108604, 29087512
- Cyp19a1 (cytochrome P450, family 19, subfamily a, polypeptide 1): inferred by curator [TRRUST]; PMID 16260617, 21586554, 29087512, 14580722
- Nr0b1 (nuclear receptor subfamily 0, group B, member 1): inferred by curator [TRRUST]; PMID 20937355, 16857744, 12554773, 11923472, 29087512
- Insl3 (insulin-like 3): inferred by curator [TRRUST]; PMID 10650968, 29087512
- Wnt4 (WNT family member 4): inferred by curator [TRRUST]; PMID 29087512, 19757380
- Sox9 (SRY (sex determining region Y)-box 9): inferred by curator [TRRUST]; PMID 29087512, 18454134
- Adcy4 (adenylate cyclase 4): inferred by curator [TRRUST]; PMID 29087512, 18388192
- Akr1b7 (aldo-keto reductase family 1, member B7): chromatin immunoprecipitation assay, inferred by curator [GTRD, TRRUST]; PMID 11145742, 29087512, 27924024
- Pou5f1 (POU domain, class 5, transcription factor 1): inferred by curator [ORegAnno, PAZAR, TRRUST]; PMID 10692469, 29087512, 18971253, 26578589
- Lhb (luteinizing hormone beta): inferred by curator [TRRUST]; PMID 8631889, 10319325, 21108604, 29087512
- Cyp11a1 (cytochrome P450, family 11, subfamily a, polypeptide 1): inferred by curator [TRRUST]; PMID 10459866, 12101186, 29087512, 9029712
- Cyp17a1 (cytochrome P450, family 17, subfamily a, polypeptide 1): chromatin immunoprecipitation assay, inferred by curator [GTRD, TRRUST]; PMID 27924024, 29087512, 20530532
- Amh (anti-Mullerian hormone): inferred by curator [TRRUST]; PMID 12907682, 8205615, 12917325, 12151099, 29087512, 18391526
- Cyp21a1 (cytochrome P450, family 21, subfamily a, polypeptide 1): inferred by curator [TRRUST]; PMID 29087512, 7623827
- Nos1 (nitric oxide synthase 1, neuronal): inferred by curator [TRRUST]; PMID 29087512, 12456803
- Abcg2 (ATP binding cassette subfamily G member 2 (Junior blood group)): inferred by curator [TRRUST]; PMID 24189494, 29087512
